Set: glucose homeostasis
Species: Homo sapiens
Database: Harmonizome dataset GO Biological Process Annotations 2025
Description: Any process involved in the maintenance of an internal steady state of glucose within an organism or cell. (Gene Ontology, GO_0042593)
Link: http://amigo.geneontology.org/amigo/term/GO:0042593
Set type: biological process
Association: gene-biological process associations from curated gene annotations
Measurement: association by literature curation

Genes (93):
STK11 FGFR4 PYGL CMKLR2 CRY1 ADIPOQ SLC37A4 KCNB1 INPP5K RBP4 ASPSCR1 HOOK3 NR1D1 OAS1 FOXK1 G6PC1 STAT3 MCU RFX6 ADISSP HOOK2 MTNR1B CAV3 MBD5 FFAR2
RPS6 TSC22D4 NEUROD1 MUSTN1 ADIPOR1 CRY2 PCK1 MAP4K5 PPARGC1A NUCKS1 OBP2A ADRA2A INS PPARG APPL2 G6PC2 FOXK2 USF1 CYP11B1 HNF1A SOX4 ADIPOR2 PRKAA2 WFS1 MAP4K2
HIF1A IRS1 PTPN2 PIK3R2 PAX6 CEBPA PDK2 FOXO1 CARTPT MLXIPL BAD GCG PDK4 SIRT1 BGLAP PRKAA1 FBN1 SELENOT CYB5R4 LRRC8A INSR FBN2 FOXA3 ADCY8 TCF7L2
CRTC2 PIK3R1 NGFR SLC30A8 GCGR LEPROT BACE2 HECTD4 SLC8B1 IL6 HKDC1 SLC2A4 TAC4 KLF7 ALOX5 LRRC8D ACSM2A PARK7
